Organism: Homo sapiens
Source: miEAA, NPInter mature

microRNAs (7):
- hsa-miR-192-3p
- hsa-miR-215-5p
- hsa-miR-219a-5p
- hsa-miR-433-3p
- hsa-miR-4782-5p
- hsa-miR-758-3p
- hsa-miR-874-3p

microRNA set: NONHSAG010269
